ZBTB42 (zinc finger and BTB domain containing 42)
Homo sapiens, ChEA3 tissue library, muscle

Content: genes co-expressed with the factor in samples of this tissue

Co-expressed genes (300):
PTPA BAG6 SRF ABCD1 R3HCC1 CDIP1 TAB1 ATG9A CASKIN2 MCRS1 MIGA2 DNAJB2 SNTA1 FLOT1 CDC34 NECAB3 ATG4D PTGES2 REPIN1 FAM78A SYNGR2 MAPKAPK2 MPND APBB1 CLTB
SMG5 SLC25A23 SLC33A2 EVI5L POLRMT NT5M COMTD1 ECI1 THEM6 RNF208 ZNF672 TAF6L KCTD2 NSUN5 PWWP2B DDX28 RBM38 CERS1 ZNF319 PRDX2 BAK1 RABL6 APEH JPH2 ZER1
ABTB2 CNPPD1 PEX14 DNAJC11 KLC4 EEFSEC ROGDI FO538757.1 BORCS6 GRK2 SMARCD3 MRPL12 TMED1 CCDC106 HSF1 IRF2BP1 WASHC1 FAM234A GPKOW HGH1 VPS37C CITED4 MIIP GBA2 MCRIP2
KLHDC8B UBQLN4 DGAT1 GTPBP6 MUL1 PICK1 SYNPO2L WDR13 FRS3 CDK16 MOAP1 SCRIB MUS81 DMAC2 TBC1D25 JUP PPIF TMEM94 HRC MRPL38 RNPEPL1 HDHD5 NEURL2 TMEM201 SARS2
MED24 PDHA1 TUFM RCSD1 CUEDC2 KLHDC3 RNF5 THAP4 UNC45B SLC35A4 DELE1 NDUFV1 SH3BP5L NDUFS2 PPP1R16A LSMEM2 RGL2 CIAO3 PCIF1 DGCR6L TPRN ANO8 HSPBP1 AURKAIP1 CLUH
ALDH4A1 MOB2 MBD3 TMEM121B ACTR1B FBXW4 BCAT2 FBXL15 HDAC11 SGTA FASTK RNF10 RP11-599B13.6 KIAA0319L ORAI1 INPP5A UBE2O CCDC22 TIMM44 PLEKHM2 SCMH1 HSPB7 TELO2 ZNF853 FIZ1
ZNF358 ISOC2 AIFM1 CPTP ACO2 TMOD1 SMYD2 HK1 SLC6A8 ZNF787 ATP5F1D NRL RPAP1 PANK4 DUS1L FOXRED1 MRPL10 PPP1R26 PMVK PCBP4 KRABD3 MLST8 TSR3 NFYC GPATCH3
GET4 ACAA1 SIRT3 DAB2IP SCRN2 MFN2 SDR39U1 AFG3L2 PPP1R3F REXO4 IDH3B FZD9 HMBS DNAJC4 MVB12B GSTM4 SLC25A11 TLE5 CUEDC1 RHOBTB2 TBKBP1 ARVCF GDF1 STK11 SHARPIN
ATP5F1B UQCRC1 ACOT2 NTF4 IFNLR1 BAG1 ANTKMT ZNF764 MAP3K10 TOM1L2 PMF1 ESRRA MCAT TIMM29 RSAD1 ZFYVE19 KLHDC9 FAM89B CASZ1 GPRC5C TIMM17B TOMM40L GARIN5A UBL7 KLHL25
MDH2 TMEM205 GTF3C5 ARRDC1 NUDT16 CHMP6 TMEM161A TMEM203 PEX5 ZNF865 ARAF FBRSL1 NR2F6 DCXR RAB40C ALKBH7 TSSC4 TMUB1 STK40 POMGNT1 NDUFA8 ZFTRAF1 COX5A UCK1 TUSC2
CTNNBIP1 MTFR1L USF2 WNT11 FXR2 PMPCA PGP USP19 SURF1 TESK1 FLOT2 PRRT4 POLG TP53INP2 RILP PNMT MARK4 PAK6 SYNGR1 IMMT FH NLRX1 PPP2R3B RNF31 DENND4B
VARS2 ZBTB7B NKIRAS2 ATG2A ABCA3 RASGRP2 CSRP3 TMEM63B ZNF517 STARD10 QARS GSTK1 ULK3 SAMD1 NUDT8 FAAH ASPNAT PEX10 MBD1 FRMD3 NAXE TOLLIP MARK2 ACAD8 MIEF2
